Organism: Saccharomyces cerevisiae S288C
Source: Saccharomyces Genome Database phenotype annotations

Genes whose perturbation gives this phenotype (5):
- ARV1 (sterol homeostasis protein ARV1): null, classical genetics, 2-4 fold increase in total sterol, particularly in internal membranes PMID:18287539
- PDR18 (ATP-binding cassette multidrug transporter PDR18): null, classical genetics, elevated temperature (40°C), 6-fold increased total sterol content relative to wt when cultivated at elevated temperature, based  PMID:32985771
- SPF1 (ion-transporting P-type ATPase SPF1): null, classical genetics, enrichment of sterols in the plasma membrane, as identified by Filipin staining of sterol-rich compa PMID:30785834
- VPS53 (Vps53p): null, classical genetics, increased sterol accumulation is reversed by myriocin treatment PMID:26357016
- VPS54 (Vps54p): null, classical genetics, increased sterol accumulation is reversed by myriocin treatment PMID:26357016

Phenotype: chemical compound accumulation: increased (sterol)
Parent terms: is a chemical compound accumulation: increased
